# gga-miR-210b-3p

Organism: Gallus gallus
Source: miRDB v6.0
Method: targets predicted by MirTarget, scored from 50 to 100; a score above 80 is most likely real

Predicted targets, score 80 to 90 (12):
- BDNF (brain derived neurotrophic factor)
- DUSP16 (dual specificity phosphatase 16)
- ETFDH (electron transfer flavoprotein dehydrogenase)
- GPD1L (glycerol-3-phosphate dehydrogenase 1 like)
- KNG1 (kininogen 1)
- MID1IP1 (MID1 interacting protein 1)
- MOCS1 (molybdenum cofactor synthesis 1)
- PABIR2 (family with sequence similarity 122A)
- PDXK (pyridoxal (pyridoxine, vitamin B6) kinase)
- PITPNB (phosphatidylinositol transfer protein beta)
- RSPRY1 (ring finger and SPRY domain containing 1)
- SLC25A37 (solute carrier family 25 (mitochondrial iron transporter), member 37)

Predicted targets, score 90 to 100 (5):
- ISCU (iron-sulfur cluster assembly enzyme)
- PFKFB2 (6-phosphofructo-2-kinase/fructose-2,6-biphosphatase 2)
- IDH3A (isocitrate dehydrogenase 3 (NAD(+)) alpha)
- MIGA2 (mitoguardin 2)
- NDUFS7 (NADH:ubiquinone oxidoreductase core subunit S7)

Transcript models since retired from RefSeq, score 80 or more (7):
- XM_004944058
- XM_015289788
- XM_015292336
- XM_015296458
- XM_015275311
- XM_015292337
- XM_004934974
